spermatogenic failure 62
Rattus norvegicus, Rat Genome Database disease ontology annotations

A spermatogenic failure that is characterized by male infertility due to nonobstructive azoospermia with complete metaphase arrest at the spermatocyte stage that has material basis in homozygous or compound heterozygous mutation in the RNF212 gene on chromosome 4p16.3.

Identifier: DOID:0112351
Synonyms: SPGF62
Parent terms: is a autosomal recessive disease; is a spermatogenic failure; is a azoospermia
Evidence codes: ISO sequence orthology

Genes annotated directly (1):
- Rnf212 (ring finger protein 212): ISO from OMIM; ISO from ClinVar PMID:25741868
